onecut1
Homo sapiens, Harmonizome dataset GeneRIF Biological Term Annotations

one cut homeobox 1. This gene encodes a member of the Cut homeobox family of transcription factors. Expression of the encoded protein is enriched in the liver, where it stimulates transcription of liver-expressed genes, and antagonizes glucocorticoid-stimulated gene transcription. This gene may influence a variety of cellular processes including glucose metabolism, cell cycle regulation, and it may also be associated with cancer. Alternative splicing results in multiple transcript variants. [provided by RefSeq, Dec 2012] (NCBI Entrez Gene Database, 3175)

Set type: biological term
Association: gene-biological term associations from literature-supported statements describing functions of genes
Measurement: association by literature curation

Genes (2):
- ONECUT1 (one cut homeobox 1)
- ONECUT2 (one cut homeobox 2)
